Organism: Homo sapiens
Source: Enrichr library PFOCR Pathways 2023
Set type: genes read from a pathway figure of a published paper
Resource: https://pfocr.wikipathways.org/

Genes (13):
AKT1, AKT2, BAD, EGFR, EIF2AK3, IGF1R, INPP4B, JAK2, MAP2K1, PIK3R1, PTEN, RIT1, RPS6KA1

Set: PMC5859976 F1
Study: PMC5859976
